GO term: L-aminoadipate-semialdehyde dehydrogenase [NAD(P)+] activity
Species: Candida albicans SC5314
Database: Gene Ontology annotations
Description: Catalysis of the reaction: (S)-2-amino-6-oxohexanoate + NAD(P)+ + H2O = L-2-aminoadipate + NAD(P)H + 2 H+.
Identifier: GO:0004043
Synonyms: L-aminoadipate-semialdehyde dehydrogenase activity
Parent terms: is a aldehyde dehydrogenase [NAD(P)+] activity
Aspect: molecular function
Evidence codes: IBA biological aspect of ancestor; IDA direct assay; IGI genetic interaction; IMP mutant phenotype

Genes annotated directly (1):
- LYS2 (L-aminoadipate-semialdehyde dehydrogenase): enables, IGI with SGD:S000000319 PMID:9560434; IGI with SGD:S000000319 PMID:3062368; IMP PMID:9560434; IMP PMID:10647122; 2 more
